Organism: Homo sapiens
Source: Enrichr library Rare Diseases AutoRIF Gene Lists
Set type: genes associated with a disease
Resource: https://amp.pharm.mssm.edu/geneshot/

Genes (139):
- ABO (ABO, alpha 1-3-N-acetylgalactosaminyltransferase and alpha 1-3-galactosyltransferase)
- ABR (ABR activator of RhoGEF and GTPase)
- ACE (angiotensin I converting enzyme)
- AFP (alpha fetoprotein)
- AGA (aspartylglucosaminidase)
- AHR (aryl hydrocarbon receptor)
- AMN (amnion associated transmembrane protein)
- APC (APC regulator of Wnt signaling pathway)
- APP (amyloid beta precursor protein)
- BAD (BCL2 associated agonist of cell death)
- BAX (BCL2 associated X, apoptosis regulator)
- BDNF (brain derived neurotrophic factor)
- BOLL (boule RNA binding protein)
- C2 (complement C2)
- C3 (complement C3)
- CALCA (calcitonin related polypeptide alpha)
- CAPS (calcyphosine)
- CASP1 (caspase 1)
- CASP3 (caspase 3)
- CCL2 (C-C motif chemokine ligand 2)
- CCL3 (C-C motif chemokine ligand 3)
- CCL4 (C-C motif chemokine ligand 4)
- CCL5 (C-C motif chemokine ligand 5)
- CCR5 (C-C motif chemokine receptor 5)
- CCS (copper chaperone for superoxide dismutase)
- CD14 (CD14 molecule)
- CD27 (CD27 molecule)
- CD34 (CD34 molecule)
- CD4 (CD4 molecule)
- CD40 (CD40 molecule)
- CD68 (CD68 molecule)
- CD80 (CD80 molecule)
- CD86 (CD86 molecule)
- CFP (complement factor properdin)
- CFTR (CF transmembrane conductance regulator)
- CNP (2',3'-cyclic nucleotide 3' phosphodiesterase)
- COIL (coilin)
- CPM (carboxypeptidase M)
- CPO (carboxypeptidase O)
- CPZ (carboxypeptidase Z)
- CRH (corticotropin releasing hormone)
- CRP (C-reactive protein)
- CSF3R (colony stimulating factor 3 receptor)
- CXCL1 (C-X-C motif chemokine ligand 1)
- CXCL2 (C-X-C motif chemokine ligand 2)
- CXCL5 (C-X-C motif chemokine ligand 5)
- CXCL8 (C-X-C motif chemokine ligand 8)
- CXCR4 (C-X-C motif chemokine receptor 4)
- DEFB1 (defensin beta 1)
- DEFB4A (defensin beta 4A)
- EGF (epidermal growth factor)
- EPO (erythropoietin)
- F2 (coagulation factor II, thrombin)
- FAS (Fas cell surface death receptor)
- FES (FES proto-oncogene, tyrosine kinase)
- FGR (FGR proto-oncogene, Src family tyrosine kinase)
- FOXP3 (forkhead box P3)
- GAL (galanin and GMAP prepropeptide)
- GALE (UDP-galactose-4-epimerase)
- GAN (gigaxonin)
- GFAP (glial fibrillary acidic protein)
- GK (glycerol kinase)
- GPI (glucose-6-phosphate isomerase)
- GPT (glutamic--pyruvic transaminase)
- GSTM1 (glutathione S-transferase mu 1)
- HBA1 (hemoglobin subunit alpha 1)
- HBD (hemoglobin subunit delta)
- HGF (hepatocyte growth factor)
- HLA-DRB1 (major histocompatibility complex, class II, DR beta 1)
- HLA-G (major histocompatibility complex, class I, G)
- HMGB1 (high mobility group box 1)
- HP (haptoglobin)
- ICAM1 (intercellular adhesion molecule 1)
- IGFBP3 (insulin like growth factor binding protein 3)
- IKBKB (inhibitor of nuclear factor kappa B kinase subunit beta)
- IL10 (interleukin 10)
- IL1B (interleukin 1 beta)
- IL1RN (interleukin 1 receptor antagonist)
- IL2 (interleukin 2)
- IL6 (interleukin 6)
- ITCH (itchy E3 ubiquitin protein ligase)
- KIT (KIT proto-oncogene, receptor tyrosine kinase)
- KY (kyphoscoliosis peptidase)
- LTA (lymphotoxin alpha)
- MAK (male germ cell associated kinase)
- MAL (mal, T cell differentiation protein (MAL blood group))
- MARCO (macrophage receptor with collagenous structure)
- MARS1 (methionyl-tRNA synthetase 1)
- MBP (myelin basic protein)
- MIP (major intrinsic protein of lens fiber)
- MMP9 (matrix metallopeptidase 9)
- MOK (MOK protein kinase)
- MYC (MYC proto-oncogene, bHLH transcription factor)
- MYD88 (MYD88 innate immune signal transduction adaptor)
- NOD2 (nucleotide binding oligomerization domain containing 2)
- NOS2 (nitric oxide synthase 2)
- OSCAR (osteoclast associated Ig-like receptor)
- PAM (peptidylglycine alpha-amidating monooxygenase)
- PDC (phosducin)
- PGF (placental growth factor)
- PIP (prolactin induced protein)
- PLA2G4A (phospholipase A2 group IVA)
- POLE (DNA polymerase epsilon, catalytic subunit)
- POMC (proopiomelanocortin)
- POR (cytochrome p450 oxidoreductase)
- PREP (prolyl endopeptidase)
- PTGS1 (prostaglandin-endoperoxide synthase 1)
- PTGS2 (prostaglandin-endoperoxide synthase 2)
- RAN (RAN, member RAS oncogene family)
- RELA (RELA proto-oncogene, NF-kB subunit)
- REN (renin)
- RHD (Rh blood group D antigen)
- RHO (rhodopsin)
- S100B (S100 calcium binding protein B)
- SACS (sacsin molecular chaperone)
- SAMD9 (sterile alpha motif domain containing 9)
- SARS1 (seryl-tRNA synthetase 1)
- SCD (stearoyl-CoA desaturase)
- SCT (secretin)
- SFTPC (surfactant protein C)
- SKI (SKI proto-oncogene)
- SKIC2 (SKI2 subunit of superkiller complex)
- SKIC3 (SKI3 subunit of superkiller complex)
- SMS (spermine synthase)
- SPTB (spectrin beta, erythrocytic)
- SRI (sorcin)
- STAT3 (signal transducer and activator of transcription 3)
- TAT (tyrosine aminotransferase)
- TGFB1 (transforming growth factor beta 1)
- TLR1 (toll like receptor 1)
- TLR2 (toll like receptor 2)
- TLR3 (toll like receptor 3)
- TLR4 (toll like receptor 4)
- TLR5 (toll like receptor 5)
- TLR6 (toll like receptor 6)
- TLR9 (toll like receptor 9)
- TNF (tumor necrosis factor)
- TTPA (alpha tocopherol transfer protein)
- UBC (ubiquitin C)

Set: Intrauterine infections
